Gene-disease associations from all sources, text mining included, DisGeNET
Organism: Homo sapiens

CHARCOT-MARIE-TOOTH DISEASE, AXONAL, TYPE 2W: HARS1
CHARCOT-MARIE-TOOTH DISEASE, AXONAL, TYPE 2X: SPG11
CHARCOT-MARIE-TOOTH DISEASE, AXONAL, TYPE 2Y: VCP
CHARCOT-MARIE-TOOTH DISEASE, AXONAL, TYPE 2Z: MORC2
CHARCOT-MARIE-TOOTH DISEASE, DEMYELINATING, TYPE 1G: PMP2
CHARCOT-MARIE-TOOTH DISEASE, DEMYELINATING, TYPE 4F: PRX
CHARCOT-MARIE-TOOTH DISEASE, DOMINANT INTERMEDIATE B (disorder): DNM2
CHARCOT-MARIE-TOOTH DISEASE, DOMINANT INTERMEDIATE E: INF2
CHARCOT-MARIE-TOOTH DISEASE, DOMINANT INTERMEDIATE F: GNB4
CHARCOT-MARIE-TOOTH DISEASE, DOMINANT INTERMEDIATE G: NEFL
CHARCOT-MARIE-TOOTH DISEASE, RECESSIVE INTERMEDIATE B: KARS1
CHARCOT-MARIE-TOOTH DISEASE, RECESSIVE INTERMEDIATE C: PLEKHG5
CHARCOT-MARIE-TOOTH DISEASE, RECESSIVE INTERMEDIATE D: COX6A1
CHARCOT-MARIE-TOOTH DISEASE, TYPE 1A, AUTOSOMAL RECESSIVE: PMP22
CHARCOT-MARIE-TOOTH DISEASE, TYPE 1A, WITH FOCALLY FOLDED MYELIN SHEATHS: PMP22
CHARCOT-MARIE-TOOTH DISEASE, TYPE 1B, WITH FOCALLY FOLDED MYELIN SHEATHS: MPZ
CHARCOT-MARIE-TOOTH DISEASE, TYPE 2Y: VCP
CHARCOT-MARIE-TOOTH DISEASE, TYPE 4A (disorder): GDAP1, PMP2, JPH1
CHARCOT-MARIE-TOOTH DISEASE, TYPE 4D: NDRG1, MYCN
CHARCOT-MARIE-TOOTH DISEASE, TYPE 4H: FGD4
CHARCOT-MARIE-TOOTH DISEASE, TYPE 4J: FIG4, MCM3AP, VAC14
CHARCOT-MARIE-TOOTH DISEASE, X-LINKED DOMINANT, 6: PDK3
CHARCOT-MARIE-TOOTH DISEASE, X-LINKED RECESSIVE, 3 (disorder): GJB1
CHARCOT-MARIE-TOOTH DISEASE, X-LINKED RECESSIVE, 5: PRPS1
CHEDIAK-HIGASHI SYNDROME, ADULT TYPE: LYST
CHEDIAK-HIGASHI SYNDROME, CHILDHOOD TYPE: LYST
CHILBLAIN LUPUS 2: SAMHD1
CHITAYAT SYNDROME: ERF
CHITOTRIOSIDASE DEFICIENCY: CHIT1
CHLORPROPAMIDE-ALCOHOL FLUSHING: ALDH2
CHOANAL ATRESIA AND LYMPHEDEMA: PTPN14
CHOANAL ATRESIA, POSTERIOR: SEMA3E, CHD7
CHOLESTASIS, INTRAHEPATIC, OF PREGNANCY 3: ABCB4, ABCB11
CHOLESTASIS, INTRAHEPATIC, OF PREGNANCY, 1: ATP8B1
CHOLESTASIS, PROGRESSIVE FAMILIAL INTRAHEPATIC, 5: NR1H4
CHONDROCALCINOSIS 2, SPORADIC: ANKH
CHONDRODYSPLASIA PUNCTATA 2, X-LINKED DOMINANT, ATYPICAL: EBP
CHONDRODYSPLASIA WITH JOINT DISLOCATIONS, GPAPP TYPE: IMPAD1, CANT1
CHONDRODYSPLASIA WITH PLATYSPONDYLY, DISTINCTIVE BRACHYDACTYLY, HYDROCEPHALY, AND MICROPHTHALMIA: HDAC6
CHOPS SYNDROME: AFF4
